# muscle cell of abdominal 1 dorsal oblique muscle 5

Organism: Drosophila melanogaster
Source: FlyBase phenotype annotations (phenotypic class, or the anatomical structure affected)

Any muscle cell (FBbt:00005074) that is part of some abdominal 1 dorsal oblique muscle 5 (FBbt:00058484).

Genes whose perturbation gives this phenotype (4):
- insc (inscuteable): insc<P49> PMID:10068642
- kn (knot): kn<hs.PS> PMID:10068642
- numb (numb): numb<1> PMID:10068642; numb<1> PMID:9428422
- spdo (sanpodo): spdo<K433> PMID:10068642

Identifier: FBbt:00000662
Synonyms: A1 DO5 cell
Parent terms: is a muscle cell of dorsal oblique muscle 5; is a abdominal 1 dorsal oblique muscle cell; part of abdominal 1 dorsal oblique muscle 5
